Extrinsic apoptosis drivers, FerrDb: gene and evidence
Organism: Homo sapiens

SKIL: GOBP: positive regulation of extrinsic apoptotic signaling pathway [SKIL promotes Extrinsic-apoptosis; go]
CD40LG: GOBP: positive regulation of extrinsic apoptotic signaling pathway [CD40LG promotes Extrinsic-apoptosis; go]
TRAF2: GOBP: positive regulation of extrinsic apoptotic signaling pathway [TRAF2 promotes Extrinsic-apoptosis; go]
PPP2R1A: GOBP: positive regulation of extrinsic apoptotic signaling pathway [PPP2R1A promotes Extrinsic-apoptosis; go]
PDIA3: GOBP: positive regulation of extrinsic apoptotic signaling pathway [PDIA3 promotes Extrinsic-apoptosis; go]
HYAL2: GOBP: positive regulation of extrinsic apoptotic signaling pathway [HYAL2 promotes Extrinsic-apoptosis; go]
TNFSF11: GOBP: positive regulation of extrinsic apoptotic signaling pathway [TNFSF11 promotes Extrinsic-apoptosis; go]
AGTR2: GOBP: positive regulation of extrinsic apoptotic signaling pathway [AGTR2 promotes Extrinsic-apoptosis; go]
SFRP1: GOBP: positive regulation of extrinsic apoptotic signaling pathway [SFRP1 promotes Extrinsic-apoptosis; go]
RIPK1: GOBP: positive regulation of extrinsic apoptotic signaling pathway [RIPK1 promotes Extrinsic-apoptosis; go]
UNQ5830/PRO19650/PRO19816: GOBP: positive regulation of extrinsic apoptotic signaling pathway [UNQ5830/PRO19650/PRO19816 promotes Extrinsic-apoptosis; go]
DEDD2: GOBP: positive regulation of extrinsic apoptotic signaling pathway [DEDD2 promotes Extrinsic-apoptosis; go]
TLR4: GOBP: positive regulation of extrinsic apoptotic signaling pathway [TLR4 promotes Extrinsic-apoptosis; go]
GPER1: GOBP: positive regulation of extrinsic apoptotic signaling pathway [GPER1 promotes Extrinsic-apoptosis; go]
RBCK1: GOBP: positive regulation of extrinsic apoptotic signaling pathway [RBCK1 promotes Extrinsic-apoptosis; go]
BCL2L14: GOBP: positive regulation of extrinsic apoptotic signaling pathway [BCL2L14 promotes Extrinsic-apoptosis; go]
PEA15: GOBP: positive regulation of extrinsic apoptotic signaling pathway [PEA15 promotes Extrinsic-apoptosis; go]
RET: GOBP: positive regulation of extrinsic apoptotic signaling pathway [RET promotes Extrinsic-apoptosis; go]
ZSWIM2: GOBP: positive regulation of extrinsic apoptotic signaling pathway [ZSWIM2 promotes Extrinsic-apoptosis; go]
STK4: GOBP: positive regulation of extrinsic apoptotic signaling pathway [STK4 promotes Extrinsic-apoptosis; go]
TNFSF15: GOBP: positive regulation of extrinsic apoptotic signaling pathway [TNFSF15 promotes Extrinsic-apoptosis; go]
TNFRSF12A: GOBP: positive regulation of extrinsic apoptotic signaling pathway [TNFRSF12A promotes Extrinsic-apoptosis; go]
PYCARD: GOBP: positive regulation of extrinsic apoptotic signaling pathway [PYCARD promotes Extrinsic-apoptosis; go]
MAL: GOBP: positive regulation of extrinsic apoptotic signaling pathway [MAL promotes Extrinsic-apoptosis; go]
LTBR: GOBP: positive regulation of extrinsic apoptotic signaling pathway [LTBR promotes Extrinsic-apoptosis; go]
